Organism: Mus musculus
Source: RegNetwork

Targets (650):
Pitpnc1 Cpeb1 Zfp148 Fnip1 Csmd1 Pcgf3 Ccng2 Sfmbt2 Rtn4 Prl Nsmf Tmem134 Sik1 Hnrnpu B230219D22Rik Adm Slc24a3 Cpeb3 Sec24c Ift56 Pfkfb2 Dclk2 Adam10 Braf Tmem87a
Farp1 Zfyve21 Serpinb9f Fosl2 Ibsp Cxcl13 Gpr173 Nrf1 Bcl2l11 Aff4 Nectin1 Tpcn1 Ankrd44 Dnajc4 Fryl Armc1 Wasl Ccnl2 Plk2 Erp29 Glce Rps6ka4 Btbd8 Cacna2d1 Cep55
Pkdcc Tgif1 Fbn2 Dusp10 Slc17a6 Rbpms2 Cd2ap Pgam1 Jade2 Nefm Zcchc2 Fst Glyr1 Tagap Fundc1 9130221H12Rik Golga1 Gria4 Nomo1 Yipf4 Lonrf3 Atp2a2 Gap43 Rnf4 Kif3b
Tbx3 Inpp4a Trak2 Tbc1d12 Rbbp6 Hycc2 Ptar1 Gria1 Golga4 Chd9 Ric1 Rnf180 Mfhas1 Fcho2 Fam20c Dcbld1 Nlgn1 Cacna1i Insig1 Stk39 Jarid2 Ypel2 Nova1 Srpra Prdm13
Runx1t1 AI593442 Zfp384 Ddit4 Mitf Gata6 Mup3 Ube2d3 Dkk3 Gata2 Csmd3 Hecw1 Nsg1 Hand2 Mycbp2 Polk Arid1b Necap1 Pcolce2 Gramd1b Dsg1c Mrpl33 Zfc3h1 Klhl29 Mff
Col1a2 1810055G02Rik Mgll Rgs3 Vps54 Ergic2 Ube2z Tub Cracd Epha8 Myh9 Atp2b3 Esrp1 Dmrtc1c1 Chka Ptprd Brms1l Spata1 Dab2ip Npnt Dcp1a Adam19 Sphk2 Plekha1 Gfpt2
Ctnnbip1 Syndig1 Gan Cdca7l Sirt1 Nlk Prkar1a Arrdc3 Aggf1 Nkx2-3 Cdkn1c Aars1 Slc12a2 Sox11 Cnnm4 Map1b Rab3c Mier3 Cbx7 Fam135a Eif4g2 Tecpr2 Sim2 Phf3 Bach1
Npas3 Fmr1 Styx Uqcrfs1 Mir99ahg Rbl2 Eomes Pdzd2 Erc2 Ppp1r9a Grp Adcy3 Anxa3 Gnpda2 Adam23 Osbpl8 Prelid1 Pds5b Tent4a Pik3r3 Baz2b Sorbs2 Bsn Kcnk3 Cntn1
Rsbn1 Dscaml1 Ncoa3 Itga8 Syncrip Stard13 Rrbp1 Myo5a Xrn1 Col12a1 Camk2d Trip12 Dnajc30 Sdc3 Kcnk10 Exoc5 Foxp2 Rab23 Wdfy3 Twist1 Tfdp2 Dcaf8 Asap1 Fbxo33 Dus2
Tob1 Sesn3 Sfxn1 Scn8a Ccne2 Oser1 Ski Adamtsl1 Zbtb18 Tead1 S1pr1 Bsdc1 Zbtb34 Pde10a Gpm6a Cdh8 Mamdc2 Dynlt3 Cd69 Osbpl9 Dcaf6 Dnajb9 Kmt5b Cd320 Itga6
Lhfpl2 Bcl11b Klhl14 Klf4 Itprid2 Desi1 Tcf4 Zfp711 Srpk2 Usp39 Macir Mill1 Kif5b Ddx3y Cxxc5 G3bp2 Usp28 Sdk1 Chmp7 Cdh10 Tmem184b Wrnip1 Snap91 Tbl1xr1 Hnrnpa2b1
Avl9 Mcl1 Lgalsl Pcdh10 Per2 Ccnc Dennd4b Dock9 Nfia Oprk1 Prkar2b Zfhx3 Trp63 Adgra2 Cdc14a Nol7 Phlpp2 Tmem52b Slc38a2 Tef Lats2 Cacna1h Rad21 Lurap1l Elovl4
Acbd3 Rbm47 Tulp4 Pik3cb Clk3 Slc31a2 Ppp4r3a Hivep1 Ugp2 Fstl1 Sun1 Atrx Smurf1 Herc2 Gxylt1 Mtf1 Nfat5 Tafa1 Robo1 Prrc2b Myo10 Il17rd Arrdc4 Tcf21 Zbtb40
Snapc1 Rap1b Foxn2 Gpr85 Cops8 Zfhx4 Has3 Aatk Nacc2 Skor1 Evi5 Snx30 Fnbp4 Far1 Mbtps1 Nsd3 Dpy30 Slc20a1 Galnt14 Ubqln3 Arhgef17 Dnmt3a Ube2g1 Rbfox2 Ubash3b
Zfp827 Neto2 Zfpm2 Usp9x Ppcs Hnf1b Pcsk5 Fry Rab28 Cldn11 Btg2 Slc7a15 Spryd4 Man2a1 Abat Tagap1 Greb1l Phtf2 Sgk1 Zfp654 Clip4 Socs5 Bahcc1 Nfib Pcdh9
Rfx6 Abhd13 Map2k4 Mboat2 Traf3 Nutf2 Ranbp9 Itga5 Plekha6 Baz2a Snx25 Sbno1 Cend1 Rassf3 Hmx3 Itgav Kcna1 Usp14 Prox1 Akap10 Atxn3 Cic Kalrn Rgs17 Med29
Cask Wwp2 Lmbr1l Tor1aip2 Fubp1 Pnisr Fmn2 Iqgap2 Fbn1 Zdhhc5 Elk4 Creb3l2 Hcn2 Gramd2b Syne1 Atxn1l Riok3 Fam76b Pten Creb1 Ahcyl1 E2f3 Dmxl1 Setd5 Sp1
Mpp1 Cdk16 Col27a1 Lrrc8d Nherf2 Pax9 Prpf40b Pitpnm2 Bcl11a Sox13 Tacc2 Slc6a1 Gria3 Gpr180 Rnf103 Lrch1 Angptl2 Cnot2 Syn2 Zfp276 Sertad3 Grhl1 Ptprk Xylt2 Myt1l
Dsc2 Rabgap1l Map4k5 Rhpn2 Pa2g4 B3galt2 Ro60 Foxg1 Fhl3 Nsmaf Fnip2 Fndc3b Ccnjl Gid4 Gpbp1l1 Tatdn1 Isca1 Azin1 Lin28a BC094916 Hps6 Pp2d1 Myo1b Alpk3 Rab14
Naa15 4632433K11Rik Vti1a Cdc42 Fbxo28 Pdgfd Mark1 Pramel3a Lin28b Smad7 Scn3a Cnep1r1 Adamtsl3 Luzp1 Hand1 Tshb Cebpa Zeb2 Stc2 Pip4k2c Rev3l Cops2 Fam110b Slc41a1 Pikfyve
Rfx7 Daam1 Dock5 Ddx3x Ptprj Map3k20 Cntn4 Prdm16 Fhl2 Gnaq Hmga2 Clec16a Klhdc10 Chst7 Pcmtd1 Has2 Rasgef1c Rnf44 Rnf38 Synj1 Ibtk Ppp1r37 Ankib1 Akt1 Cd209a
Gdf11 Otud4 Tsc1 Dock3 Nox4 Jade1 Nudcd3 Ryr3 Slc25a51 Peak1 Morc3 Fhip2a Mpc1 Ark2n Mup4 Bcat2 Lin54 Eif5b Pcf11 Dcx Rbm19 Eloa Snn Tmem229a Ndp
Myo18a Pmepa1 Ppp1r12c Cep41 Nckap5 Sgk3 Fzd10 Nfyc Slx4 Actl11 Foxp1 Ldlrad4 Pcdh20 Lhfpl3 Ing2 Tnrc6b Plekhm1 H3f3b Slc32a1 Asxl2 Zdhhc9 Prkab2 Nptn Slc45a3 Ikzf1
Bloc1s4 Trio Nsf Pdzd8 Robo2 Gpc6 Hhip Ikzf2 Mmd Ube2w Klf2 Itpr1 Mtmr7 Negr1 Dsg1b Nol4l Ppm1h Arhgap29 Limch1 Plcl2 Sgpp1 Pafah1b1 Nufip2 Dtx2 Atp8b1
Qser1 Oaz3 Egr2 Bltp1 Dpp10 Fasl Mast4 P3h3 Kcnc4 Pik3ca Ptger4 Sertad2 Gpr158 Gpr21 Josd1 Sema3a Npc1 Fbxw2 Ttc9 Smad6 Rab8b Pitpna Rfx1 Eps8 Kat2b
Slc9a1 Edem1 Insyn2b Lce3f Herpud2 Araf Adk Frs2 Appl1 Ndufa5 Dgkg Slc25a36 Mup20 Sdc2 Ptpro Caln1 Mylip Tob2 Rbpj Ttc14 Slco6c1 Slc12a5 Clcn3 Chga A630012P03Rik

Regulator: mmu-miR-92b-3p
